Transcription factor: TFAP2E (transcription factor AP-2 epsilon)
Species: Homo sapiens
Database: ChEA3 tissue library, brain
Content: genes co-expressed with the factor in samples of this tissue

Co-expressed genes (300):
RP13-346H10.2, RP11-468N14.11, KLRF1, RPL6P5, AK3P4, KIR2DL4, RANP7, FAM106C, HSPE1P13, RP11-235G24.2, RP11-434J24.2, LTV1P1, RP1-128O3.5, NATD1, PKD1, PPFIA4, MAPK8IP3, SEMA3G, CAVIN4, MCF2L, MINK1, ARHGEF7, TBC1D10B, ABTB1, TLE2,
PDIA2, PLCH2, GRIN2C, RGS11, RP5-1187M17.10, IQSEC3, HID1, KLC2, ADAM11, ATN1, TNXB, SLC8A2, GRM4, DAB2IP, MEF2D, KCNC3, GABRD, CNTNAP1, ACAP3, KIFC2, TMEM151B, TUBB4A, CBX7, SLC12A5, CAMKK2,
NPTX1, NRXN2, RP11-44N12.4, CLSTN3, SRCIN1, DNM1, DNAJB2, CHRD, PRRT2, TLE5, EEF1A2, SLC6A7, SYNGR1, AJM1, SLC22A31, SLC22A17, CKMT1B, ATP1A3, STX1B, MT-ND2, NISCH, ABCA2, CAMTA2, KNDC1, SPOCK2,
UNC5A, TMEM63C, KCNC1, ABCC8, BRSK1, FKBP8, CLSTN1, STXBP1, PPP2R5B, CDH22, NFE2L3P1, SCN1B, FAM131B, MICAL2, ARHGAP23, ATP1A1, CHGB, ENO2, MTSS2, GOLGA7B, GRIN1, KCNJ9, GRK2, ARHGEF25, PHYHIP,
GRAMD1B, PIP5K1C, LMTK1, HR, WBP2, SCAMP5, PLEKHG5, FAIM2, ATP6V1G2, SPTB, NXPH3, ZFYVE28, RAP1GAP, RNF112, TPCN1, RP11-586K12.13, APBB1, TNK2, JPH4, CIC, DLG4, LMAN1L, LMTK3, IGSF8, HCN2,
NFIX, SPTBN4, TOM1L2, AC138969.4, LCN8, CLIP3, CBLN3, RASGRF1, CLDN9, GABRA6, NDRG4, CAMK2B, MLLT6, TPPP, GPR162, KIF1A, FAT2, SNRNP70, SLC17A7, RPH3A, NPIPA1, GAS7, IQSEC2, SLC6A17, CDK18,
CPLX2, GDI1, SHISA8, AGAP3, GNAO1, MAPK8IP2, MAP3K10, GABBR1, CEP170B, IQSEC1, SH3GL2, RP11-5A19.5, PPFIA3, PTK2B, CHN2, CRY2, GGT7, THRA, RP11-345F18.1, SIRPA, SHANK1, LENG8, RBFOX3, MADD, MAPRE3,
YPEL4, CRTC1, PLK5, AC255361.1, SPTBN2, LPIN2, NCDN, KCNT1, PACSIN1, SNCB, IL16, TMCC2, PKD1P1, SYT7, WSCD2, DGKZ, KIAA0513, KCTD2, PDZD4, CRHR1, SCRT1, KCNK1, CTSF, VWA5B2, MAST1,
PRRT1, LGI3, OGDHL, GALNT9, SLC6A1, TMEM59L, SUN2, ALDOC, RAP1GAP2, SBF1, FBXO41, SPOCK1, DMTN, FBXL16, B3GAT1, SV2A, PRR35, PPP1R9B, ZBTB4, DOC2B, HDAC5, CACNA1I, SEPTIN5, SKI, MTCL1,
NR1D1, TEF, MTCL2, ABLIM1, VIPR1, MAPKBP1, CACNA1A, SYN1, CADM3, ADGRL1, APLP1, MDGA1, GNG13, PITPNM3, RUNDC3A, LHX8, CACNG7, JPH3, PHLDB1, BIN1, BEGAIN, TIAM1, SNAP91, NIPAL3, TRIM3,
CALCOCO1, PRKCZ, COBL, MAN2A2, ABLIM3, RHBDL1, CPLX1, KIF5A, PSD, INPP5J, HSF4, ITPK1, CTIF, TSPOAP1, ATP1B2, FLT3, KCNAB2, AGAP2, NDRG2, SH3GLB2, MAPK8IP1, AC000078.5, SPPL2C, TMEM178A, SHISA7,
MGAT3, RAB3A, RUSC2, NLGN2, ITM2B, MROH1, NEURL1, PRKCG, ANAPC2, KLF9, YPEL3, SEPTIN4, RP11-454P7.3, FBXO44, PPP2R2C, LYNX1, KCNK9, TUBA8, DIRAS1, PANX2, ATP2B2, SHANK3, MYRF, AC004899.3, JADE2
